glycylpeptide N-tetradecanoyltransferase activity
Homo sapiens, Gene Ontology annotations

Catalysis of the reaction: tetradecanoyl-CoA + glycyl-peptide = CoA + N-tetradecanoylglycyl-peptide.

Identifier: GO:0004379
Synonyms: N-myristoyltransferase activity
Parent terms: is a myristoyltransferase activity
Aspect: molecular function
Evidence codes: EXP inferred from experiment; IBA biological aspect of ancestor; IDA direct assay; IEA electronic annotation; TAS traceable author statement

Genes annotated directly (2):
- NMT1 (N-myristoyltransferase 1): enables, EXP PMID:22865860; IDA PMID:25255805; IDA (has input ARF6; part of lipoprotein localization to membrane) PMID:32103017; IDA PMID:32111831; 7 more
- NMT2 (N-myristoyltransferase 2): enables, IDA PMID:25255805; IDA (has input ARF6) PMID:32103017; EXP PMID:9506952; TAS; 2 more
